Gene set: Leiomyomatosis familial
Species: Homo sapiens
Database: Enrichr library Rare Diseases AutoRIF ARCHS4 Predictions
Set type: genes associated with a disease
Resource: https://amp.pharm.mssm.edu/geneshot/

Genes (200):
ABCE1 ABL1 ACACA ACLY AFG3L2 AHCY ANAPC1 ANLN ARHGAP11A ASCC3 ASPM ATAD2 ATAD3A BAZ1B BLTP2 BUB1 BUB1B CAD CALR CANX CAPRIN1 CCNA2 CCNB1 CCNF CCT3
CCT5 CCT6A CCT7 CDC20 CDC25A CDC45 CDC6 CDCA2 CDCA5 CHAF1A CHD4 CKAP5 CLTC CNOT1 CSE1L CTNNAL1 CTPS1 DARS2 DDB1 DDX21 DEPDC1 DHFR DHX37 DHX9 DTL
E2F1 ECT2 EEF2 EIF3B EIF4G1 EPRS1 ESPL1 ETF1 FANCI FEN1 FOXM1 G3BP1 GANAB GART GCN1 GTF3C1 HASPIN HCFC1 HDGF HDLBP HEATR1 HNRNPF HNRNPL HNRNPU HSPA9
HSPD1 HUWE1 IARS1 IARS2 ICMT ILF3 INCENP IPO5 IPO7 IQGAP3 JPT2 KHSRP KIF11 KIF14 KIF20A KIF23 KIF2C KIF4A KIFC1 KPNB1 LAMC1 LARP1 LARP4 LMNB1 LMNB2
LONP1 LRPPRC LRRC59 MCM10 MCM2 MCM3 MCM4 MCM5 MCM7 MELK MKI67 MTHFD1 MYBBP1A MYBL2 NAA50 NCAPD2 NCAPD3 NCAPG NCAPG2 NCAPH NDC1 NEMP1 NOC2L NOLC1 NONO
NSD2 NSUN2 NUP153 NUP155 NUP188 NUP205 NUSAP1 ORC1 PAICS PARP1 PDIA4 PES1 PIP5K1A PLK4 POLA1 POLD1 PPP5C PRC1 PRKDC PRPF19 PRPF8 PRRC2A PTBP1 PYCR1 RACGAP1
RAD23B RAD54L RCC1 RCC2 RFC3 RFWD3 RRM1 RRM2 RRP1B SERBP1 SF3B3 SHCBP1 SHMT2 SLC39A7 SMC1A SMC2 SMC4 SMG5 SND1 SPAG5 SRSF1 SSRP1 STIP1 SUPT16H TARS1
TASOR2 TFDP1 TICRR TMPO TNPO1 TOPBP1 TPX2 TRAP1 TRIM28 TRRAP TSR1 TTK U2AF2 UBA2 UBE3C UBFD1 URB1 VARS1 VCP WDR5 XPO1 XPO5 XPOT XRCC5 ZWINT
